hsa-miR-3938
Homo sapiens, DIANA-TarBase v9

Targets supported by HITS-CLIP (19):
- RAP1GAP2 (RAP1 GTPase activating protein 2)
- SYT4 (synaptotagmin 4)
- CHD9 (chromodomain helicase DNA binding protein 9)
- GNAI2 (G protein subunit alpha i2)
- MAML1 (mastermind like transcriptional coactivator 1)
- SH3PXD2A (SH3 and PX domains 2A)
- RALGPS2 (Ral GEF with PH domain and SH3 binding motif 2)
- KIT (KIT proto-oncogene, receptor tyrosine kinase)
- DYNLL2 (dynein light chain LC8-type 2)
- CADPS (calcium dependent secretion activator)
- FAT3 (FAT atypical cadherin 3)
- ATP5MC3 (ATP synthase membrane subunit c locus 3)
- APPBP2 (amyloid beta precursor protein binding protein 2)
- UBXN4 (UBX domain protein 4)
- HDAC3 (histone deacetylase 3)
- SENP7 (SUMO specific peptidase 7)
- SLC35A4 (solute carrier family 35 member A4)
- ASPNAT (aspartate N-acetyltransferase)
- PTPRD (protein tyrosine phosphatase receptor type D)
